microRNA set: protein secretion (GO:0009306)
Species: Mus musculus
Database: miEAA, GO Annotations indirect mature

microRNAs (90):
mmu-miR-1903, mmu-miR-1956, mmu-miR-448-3p, mmu-miR-466m-3p, mmu-miR-200a-3p, mmu-miR-297b-3p, mmu-miR-200b-3p, mmu-miR-466d-3p, mmu-miR-3472, mmu-miR-136-5p, mmu-miR-24-3p, mmu-miR-758-3p, mmu-miR-144-3p, mmu-miR-511-3p, mmu-miR-33-5p, mmu-miR-1896, mmu-miR-466l-5p, mmu-miR-7b-5p, mmu-miR-335-3p, mmu-miR-466l-3p, mmu-miR-466i-5p, mmu-miR-297a-5p, mmu-miR-129-5p, mmu-miR-99b-5p, mmu-miR-1192,
mmu-miR-34b-5p, mmu-miR-466a-5p, mmu-miR-693-5p, mmu-miR-301b-3p, mmu-miR-324-3p, mmu-miR-181a-5p, mmu-miR-9-5p, mmu-miR-10a-5p, mmu-miR-5101, mmu-miR-539-3p, mmu-miR-450b-5p, mmu-miR-466a-3p, mmu-miR-425-5p, mmu-miR-1199-5p, mmu-miR-541-5p, mmu-miR-207, mmu-miR-10b-5p, mmu-miR-17-5p, mmu-miR-466d-5p, mmu-miR-466p-5p, mmu-miR-1969, mmu-miR-223-3p, mmu-miR-467g, mmu-miR-15a-5p, mmu-miR-1264-3p,
mmu-miR-340-5p, mmu-miR-297b-5p, mmu-miR-686, mmu-miR-466k, mmu-miR-33-3p, mmu-miR-5135, mmu-miR-1955-3p, mmu-miR-216b-5p, mmu-miR-26a-5p, mmu-miR-149-5p, mmu-miR-100-5p, mmu-miR-362-3p, mmu-miR-297c-5p, mmu-miR-467f, mmu-miR-1187, mmu-miR-669b-5p, mmu-miR-362-5p, mmu-miR-1195, mmu-miR-329-3p, mmu-miR-2136, mmu-miR-466e-5p, mmu-miR-1970, mmu-miR-124-3p, mmu-miR-466o-3p, mmu-miR-153-3p,
mmu-miR-3089-5p, mmu-miR-381-3p, mmu-miR-668-3p, mmu-miR-134-5p, mmu-miR-712-5p, mmu-miR-504-5p, mmu-miR-452-3p, mmu-miR-466i-3p, mmu-miR-466e-3p, mmu-miR-669m-3p, mmu-miR-126a-5p, mmu-miR-1894-5p, mmu-miR-1198-5p, mmu-miR-99a-5p, mmu-miR-495-3p
